NCF4 (Homo sapiens): relations recorded in curated interaction databases

NCF4 interacts with CORO1A (HPRD) [PMID 9365277]; CRYAA (BioGRID) [PMID 24453475]; CYBA (IntAct/HPRD) [PMID 11258927, 11893732, 17803994]; CYBB (HPRD) [PMID 11258927, 11893732]; MLH1 (IntAct) [PMID 20706999]; MSN (BioGRID/HPRD) [PMID 11716484]; NCF1 (BIND/IntAct/BioGRID/HPRD) [PMID 9083043, 11258927, 11796733, 11893732, 15657040]; NCF2 (BIND/IntAct/DIP/BioGRID/HPRD) [PMID 9083043, 9490029, 10672014, 11483497, 11796733, 11893732 and 4 more]; NHLRC2 (BioGRID) [PMID 30397336]; PRKCD (HPRD) [PMID 9804763]; PRKDC (BioGRID) [PMID 9914162]; RAC1 (HPRD) [PMID 11258927]; TXN (BioGRID/HPRD) [PMID 10397171]; XRCC6 (BioGRID/HPRD) [PMID 9914162].
NCF4 is affected by FAD(3-) (IntAct) [PMID 14681455, 16326715, 24598074, 27048830].
NCF4 is in a complex with CYBA (IntAct) [PMID 14681455, 16326715, 24598074, 27048830]; CYBB (IntAct) [PMID 14681455, 16326715, 24598074, 27048830]; NCF1 (IntAct) [PMID 14681455, 16326715, 24598074, 27048830]; NCF2 (IntAct) [PMID 14681455, 16326715, 24598074, 27048830]; RAC1 (IntAct) [PMID 14681455, 16326715, 24598074, 27048830]; RAC2 (IntAct) [PMID 14681455, 16326715, 24598074, 27048830]; RAC3 (IntAct) [PMID 14681455, 16326715, 24598074, 27048830].